Organism: Homo sapiens
Source: Enrichr library Rummagene signatures
Set type: gene sets mined from supplementary tables of open-access papers
Resource: https://rummagene.com/

Labelled down (39):
ADCY1, ALCAM, CEND1, DLG4, EN1, ENAH, EPB41L3, EPHA7, EPOP, FGFR2, FOXN4, GABRB2, GJA1, GLI2, GPC1, GRIP1, GSX2, LEF1, MATN2, NCAM1, NDN, NFASC, NNAT, NRCAM, NRP2,
NTN1, PAK3, PCSK9, PLS3, PREX2, RAB13, S1PR1, SIAH2, SLIT3, TOP2B, TRPC6, UGT8, WNT7B, ZNF280C

Gene list: PMC7192582-elife-57519-supp4.xlsx-Dnttip1 Bound Down neural-HomoSapiens Gene
Study: PMC7192582
